radiculopathy
Mus musculus, Alliance of Genome Resources disease annotations

A peripheral nervous system disease that is characterized by the pinching of a nerve root in the spine and has symptoms of pain, weakness, numbness and tingling.

Identifier: DOID:4306
Synonyms: cervical radiculopathies; Cervical Radiculopathy; Nerve Root Avulsion; nerve root avulsions; Nerve Root Compression; Nerve Root Compressions
Parent terms: is a peripheral nervous system disease
Evidence codes: IEA electronic annotation

Associated genes (3):
- Tnf (tumor necrosis factor): marker via orthology, IEA based on Tnf (Rno)
- Spp1 (secreted phosphoprotein 1): implicated via orthology, IEA based on Spp1 (Rno)
- Erbb4 (erb-b2 receptor tyrosine kinase 4): marker via orthology, IEA based on Erbb4 (Rno)
